Organism: Homo sapiens
Source: DisGeNET, curated associations
Class: Disease or Syndrome

Associated genes (4):
- KCNQ1OT1 (KCNQ1 opposite strand/antisense transcript 1): score 0.33; ORPHANET; 2 papers
- CDKN1C (cyclin dependent kinase inhibitor 1C): score 0.32; GENOMICS_ENGLAND; 0 papers
- H19 (H19 imprinted maternally expressed transcript): score 0.32; ORPHANET; 3 papers
- IGF2 (insulin like growth factor 2): score 0.30; ORPHANET; 1 papers

Disease: HEMIHYPERPLASIA, ISOLATED
UMLS: C1856184
